SPC24
Homo sapiens, Enrichr library BioPlex 2017

Set type: proteins that physically interact with the named protein or belong to its complex
Resource: http://bioplex.hms.harvard.edu/

Genes (18):
MIS12, NUF2, PMF1, DSN1, KNL1, ZWINT, NDC80, NSL1, SPC25, FAM170A, SGF29, MLF1, EMILIN1, PLD2, KIF2B, TALDO1, ASPM, C6orf141
